# stellate reticulum

Organism: Mus musculus
Source: Alliance of Genome Resources curated wild-type expression
Aspect: anatomical structure

Genes expressed here (131):
- Dlx4 (distal-less homeobox 4): (TS24, RNA in situ) PMID:11180832
- Nectin4 (nectin cell adhesion molecule 4): (TS27, RNA in situ) PMID:21038445; (TS28, RNA in situ) PMID:21038445; 2 more
- Has3 (hyaluronan synthase 3): (TS26, RNA in situ) PMID:27289075; (TS24, RNA in situ) PMID:27289075; 1 more
- Bmi1 (Bmi1 proto-oncogene, polycomb ring finger): (TS27, immunohistochemistry) PMID:21073982; (TS28, immunohistochemistry) PMID:21073982; 2 more
- Smad1 (SMAD family member 1): (TS25, RNA in situ) PMID:9566949
- Msx2 (msh homeobox 2): (TS25, RNA in situ) PMID:1358591; (TS26, RNA in situ) PMID:1358591; 1 more
- Irx1 (Iroquois homeobox 1): (TS27, knock-in reporter) PMID:28746823; (TS26, immunohistochemistry) PMID:28746823
- Fzd6 (frizzled class receptor 6): (TS23, RNA in situ) PMID:10415363
- Perp (PERP, TP53 apoptosis effector): (TS27, immunohistochemistry) PMID:24865245; (TS22, RNA in situ) PMID:24865245; 2 more
- Mir218-1 (microRNA 218-1): (TS21, RNA in situ) PMID:22753148
- Id4 (inhibitor of DNA binding 4): (TS22, RNA in situ) PMID:8922523; (TS24, RNA in situ) PMID:8922523
- Dipk2a (divergent protein kinase domain 2A): (TS28, RNA in situ) PMID:19587158
- Sox2 (SRY (sex determining region Y)-box 2): (TS26, RNA in situ) PMID:22835638; (TS27, immunohistochemistry) PMID:22835638; 11 more
- Sox4 (SRY (sex determining region Y)-box 4): (TS22, RNA in situ) PMID:26864488
- Notch2 (notch 2): (TS22, RNA in situ) PMID:12167404; (TS21, RNA in situ) PMID:12167404; 2 more
- Mir711 (microRNA 711): (TS26, RNA in situ) PMID:20102707
- Kdf1 (keratinocyte differentiation factor 1): (TS23, RNA in situ) PMID:40739677
- Id3 (inhibitor of DNA binding 3): (TS24, RNA in situ) PMID:8922523; (TS22, RNA in situ) PMID:8922523
- Amelx (amelogenin, X-linked): (TS22, immunohistochemistry) PMID:19097165; (TS24, immunohistochemistry) PMID:19097165; 1 more
- Bmpr1a (bone morphogenetic protein receptor, type 1A): (TS23, immunohistochemistry) PMID:16432712
- Mir875 (microRNA 875): (TS24, RNA in situ) PMID:20102707
- Ocln (occludin): (TS25, immunohistochemistry) PMID:12507281
- Bsg (basigin): (TS23, immunohistochemistry) PMID:20369361; (TS24, immunohistochemistry) PMID:20369361; 2 more
- Mir203 (microRNA 203): (TS21, RNA in situ) PMID:22753148
- Wif1 (Wnt inhibitory factor 1): (TS22, RNA in situ) PMID:25893927; (TS22, immunohistochemistry) PMID:25893927
- Map1lc3a (microtubule-associated protein 1 light chain 3 alpha): (TS27, immunohistochemistry) PMID:23052835; (TS22, immunohistochemistry) PMID:23793984; 2 more
- Lgr5 (leucine rich repeat containing G protein coupled receptor 5): (TS24, RNA in situ) PMID:19806668; (TS26, RNA in situ) PMID:19806668
- Cldn4 (claudin 4): (TS21, RNA in situ) PMID:17075866
- Lfng (LFNG O-fucosylpeptide 3-beta-N-acetylglucosaminyltransferase): (TS22, RNA in situ) PMID:12167404
- Pcna (proliferating cell nuclear antigen): (TS26, immunohistochemistry) PMID:18082678
- Cdh1 (cadherin 1): (TS23, immunohistochemistry) PMID:8619966; (TS23, immunohistochemistry) PMID:9615388; 6 more
- Hr (Hr, lysine demethylase and nuclear receptor corepressor): (TS24, RNA in situ) PMID:10536052; (TS26, RNA in situ) PMID:10536052
- Alpl (alkaline phosphatase, liver/bone/kidney): (TS26, immunohistochemistry) PMID:23694930
- Dsg2 (desmoglein 2): (TS26, immunohistochemistry) PMID:11878758; (TS26, immunohistochemistry) PMID:9615388; 4 more
- Mir31 (microRNA 31): (TS24, RNA in situ) PMID:20102707
- Pdlim7 (PDZ and LIM domain 7): (TS22, immunohistochemistry) PMID:20706776
- Tnfrsf19 (tumor necrosis factor receptor superfamily, member 19): (TS23, RNA in situ) PMID:12972005; (TS22, RNA in situ) PMID:12972005
- Sox9 (SRY (sex determining region Y)-box 9): (TS24, immunohistochemistry) PMID:28687932; (TS24, RNA in situ) PMID:28687932; 8 more
- Sema3a (sema domain, immunoglobulin domain (Ig), short basic domain, secreted, (semaphorin) 3A): (TS24, RNA in situ) PMID:21793640
- Pdgfra (platelet derived growth factor receptor, alpha polypeptide): (TS23, immunohistochemistry) PMID:7649812
- Itgb1 (integrin beta 1 (fibronectin receptor beta)): (TS26, RNA in situ) PMID:7521231; (TS27, immunohistochemistry) PMID:23722005
- Id2 (inhibitor of DNA binding 2): (TS22, RNA in situ) PMID:8922523; (TS24, RNA in situ) PMID:8922523
- Lin28b (lin-28 homolog B): (TS24, immunohistochemistry) PMID:28683410
- Lin28a (lin-28 homolog A): (TS24, immunohistochemistry) PMID:28683410; (TS22, immunohistochemistry) PMID:28683410
- Vcan (versican): (TS24, immunohistochemistry) PMID:31034318; (TS22, immunohistochemistry) PMID:31034318; 3 more
- Fgf4 (fibroblast growth factor 4): (TS27, immunohistochemistry) PMID:28806497
- Smad2 (SMAD family member 2): (TS24, immunohistochemistry) PMID:28825193; (TS22, immunohistochemistry) PMID:28825193; 2 more
- Ptn (pleiotrophin): (TS28, immunohistochemistry) PMID:22382872
- Mir193a (microRNA 193a): (TS21, RNA in situ) PMID:22753148; (TS22, RNA in situ) PMID:22753148
- Zfp354c (zinc finger protein 354C): (TS28, immunohistochemistry) PMID:12070276; (TS24, immunohistochemistry) PMID:12070276
- Irf6 (interferon regulatory factor 6): (TS24, RNA in situ) PMID:23239958; (TS27, RNA in situ) PMID:23239958
- Pdgfa (platelet derived growth factor, alpha): (TS23, immunohistochemistry) PMID:7649812
- Cldn3 (claudin 3): (TS21, RNA in situ) PMID:17075866
- Nell1 (NEL-like 1): (TS22, immunohistochemistry) PMID:23264108
- Pkp1 (plakophilin 1): (TS22, immunohistochemistry) PMID:27015268
- Map2k2 (mitogen-activated protein kinase kinase 2): (TS23, immunohistochemistry) PMID:18203667
- Map2k1 (mitogen-activated protein kinase kinase 1): (TS23, immunohistochemistry) PMID:18203667
- Becn1 (beclin 1, autophagy related): (TS26, immunohistochemistry) PMID:23793984; (TS24, immunohistochemistry) PMID:23793984; 3 more
- Ctnnb1 (catenin beta 1): (TS24, immunohistochemistry) PMID:9615388; (TS24, immunohistochemistry) PMID:27015268; 4 more
- Scube3 (signal peptide, CUB domain, EGF-like 3): (TS24, knock-in reporter) PMID:20957652
- Dspp (dentin sialophosphoprotein): (TS21, immunohistochemistry) PMID:16937369
- Mapk1 (mitogen-activated protein kinase 1): (TS27, immunohistochemistry) PMID:28825193; (TS24, immunohistochemistry) PMID:28825193; 1 more
- Wnt5a (WNT family member 5A): (TS22, RNA in situ) PMID:21879290; (TS24, RNA in situ) PMID:21879290; 1 more
- Sdc4 (syndecan 4): (TS26, immunohistochemistry) PMID:25174688; (TS27, immunohistochemistry) PMID:25174688; 1 more
- Fhl2 (four and a half LIM domains 2): (TS22, immunohistochemistry) PMID:26759258; (TS22, immunohistochemistry) PMID:22461197
- Tgfb2 (transforming growth factor, beta 2): (TS24, immunohistochemistry) PMID:19109099; (TS22, immunohistochemistry) PMID:19109099
- Gja1 (gap junction protein, alpha 1): (TS24, immunohistochemistry) PMID:7771689; (TS22, RNA in situ) PMID:7771689; 2 more
- Capn1 (calpain 1): (TS24, immunohistochemistry) PMID:19683220; (TS26, immunohistochemistry) PMID:19683220; 2 more
- Mtnr1a (melatonin receptor 1A): (TS26, immunohistochemistry) PMID:27494172; (TS27, immunohistochemistry) PMID:27494172
- Klf10 (Kruppel-like transcription factor 10): (TS22, immunohistochemistry) PMID:26310138; (TS26, immunohistochemistry) PMID:26310138; 2 more
- Slit1 (slit guidance ligand 1): (TS26, RNA in situ) PMID:12591596; (TS27, RNA in situ) PMID:12591596
- Capn2 (calpain 2): (TS22, immunohistochemistry) PMID:19683220; (TS24, immunohistochemistry) PMID:19683220; 2 more
- Yap1 (yes-associated protein 1): (TS22, immunohistochemistry) PMID:21073982
- Jup (junction plakoglobin): (TS26, immunohistochemistry) PMID:11878758; (TS24, immunohistochemistry) PMID:9615388; 2 more
- Pitx2 (paired-like homeodomain transcription factor 2): (TS27, RNA in situ) PMID:18082678; (TS24, RNA in situ) PMID:9541211; 1 more
- Smad3 (SMAD family member 3): (TS22, immunohistochemistry) PMID:28825193; (TS24, immunohistochemistry) PMID:28825193; 1 more
- Cdh3 (cadherin 3): (TS22, immunohistochemistry) PMID:14997319
- Bcl11b (B cell leukemia/lymphoma 11B): (TS24, immunohistochemistry) PMID:22629441; (TS24, immunohistochemistry) PMID:19251658; 3 more
- Mir141 (microRNA 141): (TS24, RNA in situ) PMID:20102707
- Gnrh1 (gonadotropin releasing hormone 1): (TS27, immunohistochemistry) PMID:15155575; (TS22, RNA in situ) PMID:17948256; 3 more
- Id1 (inhibitor of DNA binding 1, HLH protein): (TS22, RNA in situ) PMID:8922523; (TS24, RNA in situ) PMID:8922523
- Dag1 (dystroglycan 1): (TS23, immunohistochemistry) PMID:23722005; (TS25, RNA in situ) PMID:23722005; 5 more
- Dsg1a (desmoglein 1 alpha): (TS26, immunohistochemistry) PMID:11878758; (TS26, immunohistochemistry) PMID:9615388; 4 more
- Runx2 (runt related transcription factor 2): (TS22, immunohistochemistry) PMID:26759258
- Foxi3 (forkhead box I3): (TS26, RNA in situ) PMID:23441037; (TS27, RNA in situ) PMID:23441037; 1 more
- Tjp2 (tight junction protein 2): (TS25, immunohistochemistry) PMID:12507281
- Mapk3 (mitogen-activated protein kinase 3): (TS22, immunohistochemistry) PMID:28825193; (TS27, immunohistochemistry) PMID:28825193; 1 more
- Atoh1 (atonal bHLH transcription factor 1): (TS27, RNA in situ) PMID:19181188
- Nectin3 (nectin cell adhesion molecule 3): (TS27, RNA in situ) PMID:21038445; (TS25, RNA in situ) PMID:21038445; 2 more
- Hspg2 (perlecan (heparan sulfate proteoglycan 2)): (TS22, immunohistochemistry) PMID:15928325; (TS26, RNA in situ) PMID:15928325; 11 more
- Gtf2i (general transcription factor II I): (TS27, RNA in situ) PMID:17823943
- Dsc3 (desmocollin 3): (TS26, RNA in situ) PMID:41253053; (TS26, immunohistochemistry) PMID:41253053
- Egr1 (early growth response 1): (TS24, RNA in situ) PMID:1489725; (TS23, RNA in situ) PMID:1489725
- Dlx2 (distal-less homeobox 2): (TS24, immunohistochemistry) PMID:7554927; (TS23, immunohistochemistry) PMID:7554927; 1 more
- Npnt (nephronectin): (TS24, RNA in situ) PMID:11546798
- Mir218-2 (microRNA 218-2): (TS21, RNA in situ) PMID:22753148
- Mtnr1b (melatonin receptor 1B): (TS27, immunohistochemistry) PMID:27494172; (TS26, immunohistochemistry) PMID:27494172
- Dact2 (dishevelled-binding antagonist of beta-catenin 2): (TS24, RNA in situ) PMID:20170752; (TS26, RNA in situ) PMID:20170752
- Mir98 (microRNA 98): (TS21, RNA in situ) PMID:22753148
- Tgfb1 (transforming growth factor, beta 1): (TS27, immunohistochemistry) PMID:28825193; (TS23, immunohistochemistry) PMID:3320058; 2 more
- Sulf1 (sulfatase 1): (TS27, RNA in situ) PMID:22351753; (TS24, RNA in situ) PMID:22351753
- Cldn10 (claudin 10): (TS24, immunohistochemistry) PMID:33195274
- Cast (calpastatin): (TS28, immunohistochemistry) PMID:19683220
- Slc2a1 (solute carrier family 2 (facilitated glucose transporter), member 1): (TS27, immunohistochemistry) PMID:22226978
- Tff3 (trefoil factor 3, intestinal): (TS26, immunohistochemistry) PMID:28485250
- Nectin1 (nectin cell adhesion molecule 1): (TS27, immunohistochemistry) PMID:21038445; (TS28, RNA in situ) PMID:21038445; 2 more
- Nectin2 (nectin cell adhesion molecule 2): (TS24, RNA in situ) PMID:21038445
- Shh (sonic hedgehog signaling molecule): (TS23, RNA in situ) PMID:34353359
- Hes1 (hes family bHLH transcription factor 1): (TS22, RNA in situ) PMID:12167404; (TS21, RNA in situ) PMID:12167404
- Atf1 (activating transcription factor 1): (TS24, immunohistochemistry) PMID:29445242; (TS26, immunohistochemistry) PMID:29445242
- Ptch1 (patched 1): (TS23, RNA in situ) PMID:34353359
- Barx2 (BarH-like homeobox 2): (TS22, RNA in situ) PMID:23684768; (TS27, RNA in situ) PMID:23684768; 1 more
- Mir140 (microRNA 140): (TS24, RNA in situ) PMID:20102707
- Ptch2 (patched 2): (TS23, RNA in situ) PMID:34353359
- Jag1 (jagged 1): (TS26, RNA in situ) PMID:9108364; (TS21, RNA in situ) PMID:12167404; 1 more
- Itgb5 (integrin beta 5): (TS22, RNA in situ) PMID:7848840
- Axin2 (axin 2): (TS26, knock-in reporter) PMID:19653310
- Mir455 (microRNA 455): (TS26, RNA in situ) PMID:20102707
- Col27a1 (collagen, type XXVII, alpha 1): (TS26, immunohistochemistry) PMID:17331945
- S100a6 (S100 calcium binding protein A6 (calcyclin)): (TS28, immunohistochemistry) PMID:38593315; (TS27, immunohistochemistry) PMID:38593315
- Cav1 (caveolin 1, caveolae protein): (TS22, immunohistochemistry) PMID:27075451; (TS24, immunohistochemistry) PMID:27075451
- Cldn7 (claudin 7): (TS21, RNA in situ) PMID:17075866
- Pou5f1 (POU domain, class 5, transcription factor 1): (TS22, immunohistochemistry) PMID:21073982; (TS22, immunohistochemistry) PMID:22159899; 4 more
- Ccn2 (cellular communication network factor 2): (TS22, immunohistochemistry) PMID:28825193; (TS24, immunohistochemistry) PMID:28825193; 2 more
- Ahr (aryl-hydrocarbon receptor): (TS27, RNA in situ) PMID:12068950; (TS27, immunohistochemistry) PMID:12068950
- Erbb2 (erb-b2 receptor tyrosine kinase 2): (TS26, immunohistochemistry) PMID:15690356; (TS24, immunohistochemistry) PMID:15690356
- Notch1 (notch 1): (TS23, RNA in situ) PMID:19181188; (TS24, RNA in situ) PMID:21402782; 1 more
- Krt5 (keratin 5): (TS27, immunohistochemistry) PMID:29684584
- Tjp1 (tight junction protein 1): (TS26, immunohistochemistry) PMID:12507281
- Bmpr2 (bone morphogenetic protein receptor type 2): (TS23, immunohistochemistry) PMID:16432712; (TS23, RNA in situ) PMID:36675162; 1 more
- Itga2 (integrin alpha 2): (TS26, immunohistochemistry) PMID:7521231; (TS24, RNA in situ) PMID:7521231; 1 more

Identifier: EMAPA:38081
Parent terms: part of cervical loop
